ZNF777 (Homo sapiens): relations recorded in curated interaction databases

ZNF777 interacts with ABT1 (BioGRID) [PMID 33961781]; ADARB1 (BioGRID) [PMID 33961781]; ANKRD52 (BioGRID) [PMID 33961781]; CBY1 (BioGRID) [PMID 33961781]; CCDC136 (BioGRID) [PMID 32296183]; CCDC85A (BioGRID) [PMID 33961781]; CEP70 (IntAct/BioGRID) [PMID 32296183]; CLK3 (IntAct/BioGRID) [PMID 32296183]; DAP3 (BioGRID) [PMID 33961781]; DAXX (BioGRID) [PMID 33961781]; DGCR8 (IntAct/BioGRID) [PMID 28514442, 33961781]; DHX36 (BioGRID) [PMID 33961781]; DHX57 (BioGRID) [PMID 33961781]; DUXAP10 (BioGRID) [PMID 33961781]; ERP44 (IntAct/BioGRID) [PMID 28514442, 33961781]; ESR2 (BioGRID) [PMID 29509190]; FAM9B (IntAct/BioGRID) [PMID 32296183, 33961781]; FMR1 (IntAct) [PMID 31413325]; FSD2 (IntAct/BioGRID) [PMID 32296183]; GAS6 (BioGRID) [PMID 33961781]; GLI4 (BioGRID) [PMID 33961781]; H1-1 (BioGRID) [PMID 33961781]; H1-5 (BioGRID) [PMID 33961781]; H1-7 (BioGRID) [PMID 33961781]; H2AB2 (BioGRID) [PMID 33961781].
ZNF777 interacts with H2AB3 (BioGRID) [PMID 33961781]; IL16 (IntAct/BioGRID) [PMID 32296183]; IPP (BioGRID) [PMID 33961781]; KIAA0753 (IntAct/BioGRID) [PMID 32296183]; KLHL21 (BioGRID) [PMID 33961781]; KRTAP10-9 (IntAct/BioGRID) [PMID 32296183]; LARP4B (BioGRID) [PMID 33961781]; LTBP2 (BioGRID) [PMID 33961781]; LYAR (BioGRID) [PMID 33961781]; MAGEB2 (BioGRID) [PMID 33961781]; MDM2 (BioGRID) [PMID 33961781]; MRPS10 (BioGRID) [PMID 33961781]; MRPS18C (BioGRID) [PMID 33961781]; MRPS9 (BioGRID) [PMID 33961781]; MYBBP1A (BioGRID) [PMID 33961781]; NEIL1 (BioGRID) [PMID 33961781]; NGRN (BioGRID) [PMID 33961781]; NKTR (BioGRID) [PMID 33961781]; NOTCH2 (BioGRID) [PMID 33961781]; OASL (BioGRID) [PMID 33961781]; PNMA8A (BioGRID) [PMID 33961781]; PRKD1 (BioGRID) [PMID 33961781]; PRKD2 (BioGRID) [PMID 33961781]; PRKRA (BioGRID) [PMID 33961781]; PRR3 (BioGRID) [PMID 33961781].
ZNF777 interacts with PTCD1 (BioGRID) [PMID 33961781]; PURG (BioGRID) [PMID 33961781]; RBAK (BioGRID) [PMID 33961781]; RBM19 (BioGRID) [PMID 33961781]; RBM34 (IntAct/BioGRID) [PMID 28514442, 33961781]; RNF151 (BioGRID) [PMID 33961781]; RPL13A (BioGRID) [PMID 33961781]; RPL17 (BioGRID) [PMID 33961781]; RPL19 (BioGRID) [PMID 33961781]; RPL23AP32 (BioGRID) [PMID 33961781]; RPL26 (BioGRID) [PMID 33961781]; RPL28 (BioGRID) [PMID 33961781]; RPL36 (BioGRID) [PMID 33961781]; RPLP0 (BioGRID) [PMID 33961781]; RPS10 (BioGRID) [PMID 33961781]; RPS19 (BioGRID) [PMID 33961781]; RPS3 (BioGRID) [PMID 33961781]; RPSA (IntAct/BioGRID) [PMID 26186194, 28514442]; SCRIB (BioGRID) [PMID 33961781]; SEC24A (BioGRID) [PMID 33961781]; SEC24B (BioGRID) [PMID 33961781]; SHCBP1 (BioGRID) [PMID 33961781]; SIRT1 (BioGRID) [PMID 33961781]; SORL1 (BioGRID) [PMID 33961781]; SRBD1 (BioGRID) [PMID 33961781].
ZNF777 interacts with SRSF3 (BioGRID) [PMID 33961781]; SRSF4 (BioGRID) [PMID 33961781]; SRSF5 (BioGRID) [PMID 33961781]; SRSF6 (BioGRID) [PMID 33961781]; TFIP11 (IntAct/BioGRID) [PMID 32296183]; UTP23 (BioGRID) [PMID 33961781]; VIRMA (BioGRID) [PMID 29507755]; VTN (IntAct/BioGRID) [PMID 28514442, 33961781]; WDR46 (BioGRID) [PMID 28514442, 33961781]; YBX1 (BioGRID) [PMID 33961781]; YBX2 (BioGRID) [PMID 33961781]; ZBTB47 (BioGRID) [PMID 33961781]; ZBTB48 (IntAct/BioGRID) [PMID 28514442, 33961781]; ZC3HAV1 (IntAct/BioGRID) [PMID 28514442, 33961781]; ZMYM2 (BioGRID) [PMID 32891193]; ZNF184 (BioGRID) [PMID 33961781]; ZNF212 (IntAct/BioGRID) [PMID 28514442, 33961781]; ZNF346 (BioGRID) [PMID 33961781]; ZNF398 (IntAct/BioGRID) [PMID 28514442, 33961781]; ZNF668 (BioGRID) [PMID 33961781]; ZNF689 (BioGRID) [PMID 33961781]; ZNF746 (BioGRID) [PMID 31856708]; ZNF767P (BioGRID) [PMID 33961781]; ZNF92 (BioGRID) [PMID 33961781].